Compound: ML146
Species: Homo sapiens
Database: Probes & Drugs

Targets (10):
- ALDH1A1 (aldehyde dehydrogenase 1 family member A1): biochemical pActivity 4.4
- NOD2 (nucleotide binding oligomerization domain containing 2): biochemical pActivity 5.04; cellular pActivity 4.9
- ALOX15 (arachidonate 15-lipoxygenase): biochemical pActivity 4.9
- LMNA (lamin A/C): biochemical pActivity 4.45
- CXCL8 (C-X-C motif chemokine ligand 8): cellular pActivity 5.46
- AMPC: biochemical pActivity 5.1
- TNF (tumor necrosis factor): biochemical pActivity 4.9
- NOD1 (nucleotide binding oligomerization domain containing 1): biochemical pActivity 5.75; cellular pActivity 5.81
- MAPT (microtubule associated protein tau): biochemical pActivity 4.75
- LEF: biochemical pActivity 4.8
